Organism: Homo sapiens
Source: miEAA, NPInter mature

microRNAs (1):
- hsa-miR-455-3p

microRNA set: NONHSAG037548
